myosin v binding
Homo sapiens, Harmonizome dataset GO Molecular Function Annotations 2015

Interacting selectively and non-covalently with a class V myosin; myosin V is a dimeric molecule involved in intracellular transport. (Gene Ontology, GO_0031489)

Link: http://amigo.geneontology.org/amigo/term/GO:0031489
Set type: molecular function

Genes (17):
RAB10, MLPH, RAB14, RAB6A, RAB8A, RAB27B, RAB3A, RAB11B, RAB11A, RAB27A, RAB6B, RAB39B, RAB3B, RAB3C, RAB3D, RAB25, NPC1L1
